Organism: Caenorhabditis elegans
Source: WormEnrichr library RNAi Phenotypes WormBase 2018
Set type: genes associated with a phenotype

Genes (86):
arf-5, C05C8.7, C37C3.2, cap-1, cdc-25.1, cdk-1, chs-1, cmd-1, copa-1, copb-1, csn-6, cyb-3, E03H4.8, eef-1A.1, eef-1A.2, eftu-2, eif-2beta, eif-3.C, eif-3.I, erfa-1, fasn-1, fib-1, gld-1, grl-10, hsp-1,
inx-8, inx-9, lars-1, lpin-1, mog-5, mup-4, nmt-1, noca-1, nsf-1, pars-1, pas-4, pas-5, pas-6, pbs-1, pbs-2, pbs-5, pcf-11, ran-2, rike-1, rpl-10a, rpl-12, rpl-15, rpl-17, rpl-26, rpl-31,
rpl-39, rplp-0, rpn-1, rpn-2, rpn-3, rpn-6.1, rpn-7, rps-10, rps-19, rps-23, rps-26, rps-3A, rps-7, rps-8, rps-9, rpt-1, rpt-3, rpt-4, sar-1, sec-12, snap-1, snr-1, snr-4, snr-5, snr-6,
snr-7, tbg-1, trcs-2, uba-1, ubq-1, ubq-2, vha-11, vps-4, Y48G8AL.7, Y57E12AL.6, ZC434.4

Gene set: rachis absent WBPhenotype:0001942
